# TG(22:1(13Z)/22:5(4Z,7Z,10Z,13Z,16Z)/24:1(15Z))

Organism: Homo sapiens
Source: Harmonizome dataset HMDB Metabolites of Enzymes
Set type: metabolite
Association: protein-metabolite associations by manual literature curation
Measurement: association by literature curation

Genes (34):
APOA1 APOA4 APOA5 APOB APOC3 APOE CD36 CEL CES1 CETP CPT1A CPT1B CPT2 DGAT1 DGAT2 LIPA LIPC LIPE LIPF LIPG LPL MGLL MOGAT1 MOGAT2 MOGAT3
MTTP P4HB PLB1 PNLIP PNLIPRP1 PNLIPRP2 PNPLA3 PNPLA4 SLC27A1

Link: http://www.hmdb.ca/metabolites/HMDB51783
